Organism: Homo sapiens
Source: Enrichr library ChEA 2022
Set type: target genes near binding peaks of a transcription factor in ChIP experiments
Resource: https://maayanlab.cloud/chea3/

Genes (392):
RPS27, SESN3, RCE1, EXOSC2, MCM5, SLX4IP, TMEM101, TXNDC15, DMAP1, DNLZ, RPL13A, BTRC, TMEM131, TOR1A, TAF6, MARK3, QRICH1, HLA-E, SMTN, MLH1, TPGS1, RNF24, MCMBP, KAT7, PPP1R10,
UFC1, ASXL1, TTC17, SUV39H2, BTG2, TBC1D14, DPAGT1, SPEN, USP21, MUTYH, SLC25A53, SRRM3, OLFML2A, ARID1A, SREK1, COPS4, HNRNPA2B1, HNRNPK, RBM28, HNRNPUL1, PICK1, WDR18, RGPD1, RPGRIP1, COG1,
RAB4B, KDM4A, B9D2, DLGAP1, CDC45, ISCU, CDK5RAP2, PPP1R21, ZNF649, PBLD, ACTB, KAT6A, MYBPC2, LYRM4, CHD6, FEM1A, CCDC43, TM9SF4, CNNM2, MRPL46, ATP13A1, PTRHD1, HLA-F, PEF1, SPACA5B,
ANKRD13A, SENP6, RANBP6, HLA-DOA, YWHAE, MRPS15, HEXIM2, CCDC174, ZFX, NCDN, RBM39, SFPQ, DMWD, GTPBP1, RNF169, MICU2, SLMAP, RAB22A, CAMLG, GABPB2, INSIG1, HMGXB4, PARVG, PRH1, HAUS5,
TRIM26, EMG1, PSMB9, UBA52, AP3D1, TRIP11, ZNF507, SFSWAP, RSBN1L, BCL2, PSMD8, IDH3B, HLA-DQB1, ARFGEF2, PPP6R1, SPRY3, NAGPA, TIMM22, BRD2, ATRX, HLA-DMA, CSTF1, ICE1, BSCL2, CCDC90B,
LRRC24, CENPL, TCP11L1, TRA2B, PRKCSH, ZNF689, ZNF484, ATG4B, KATNB1, SMARCD2, LEMD2, FKRP, GLOD4, GATB, YY1, COL12A1, PEX19, B4GALT3, CD99L2, HLA-DPA1, CARD8, MTO1, KHDC1, CRK, ZNF157,
LONP1, METTL4, CPEB4, PPP1R12B, NDUFS2, ZDHHC12, DNAJC7, DAXX, SLC39A9, ZC3HC1, TOMM40L, ZNF747, GDI1, NSFL1C, BROX, GANAB, XKR6, CEP350, CEP85L, ZC3H4, DOLPP1, FBXO28, CPNE1, UBIAD1, MRPS28,
DDX41, FARSA, SNX5, PARP16, ARHGEF1, TTC31, ALOX5AP, AP4S1, AIM2, HIPK3, ROCK1, RPUSD4, PTBP1, CCDC86, ZC3H6, MRPL52, HLA-DPB1, TANGO6, MAP3K14, HLA-DOB, RAB7A, VPS52, GTF2H1, MED25, ZNF613,
COQ4, ACTR5, HLA-DQA1, GART, SRSF3, ZNF585A, RNF114, GUSB, ZBED5, RAB6A, STRIP1, PTMA, KIF15, MKLN1, NR3C1, HLA-A, XPO6, KNSTRN, RPN1, PSMD3, CATSPERG, SDF4, NDRG3, GRPEL1, NCOA3,
PRPSAP1, ACTR3B, ATF7IP, FAM193B, CCDC124, ALG3, BRIX1, SBK2, PPIA, PAGR1, ARMC1, MXD4, ZNF614, RACGAP1, GBF1, ZNF672, AKT1S1, MKNK2, INTS10, FARS2, PNRC2, ATG14, HDAC4, MPC2, LRSAM1,
ZNF429, RSRC2, UBE2G1, KIF2C, SMDT1, HLA-DMB, PPP1R3F, EIF4G2, DDX17, GTF3C6, TMEM79, TXNL4B, LRRC41, CLK1, ST3GAL3, HNRNPD, USE1, PCF11, TAF4, CXXC1, NPAS4, NUDCD3, WDR74, DENND4A, METTL3,
SRRM2, NELFA, COX20, TBL3, ZNF595, LRRC59, PSMC5, MORF4L1, DDX5, ZNF615, OXSR1, PRR14, PREPL, REXO1, USP31, TM4SF20, ACTR2, ZNF41, CIRBP, SLC17A5, UBE3B, COX7A2, SNX17, HLA-DRB1, UBN2,
RBM33, FUZ, SPHK2, FIZ1, ATXN7L2, SH3BP5L, ZMAT2, ECH1, ATE1, AFF1, IPO8, SSC5D, FBXO31, CBFA2T2, NCOA6, DEDD, PRRC2A, PSMB5, TMED10, CSTF2T, HLA-DRA, INO80, CRADD, IPPK, PSMA2,
HLA-DRB5, EIF2D, MEMO1, EEF1A1, BCKDHA, RRM1, ZNF175, LARS2, ZBTB11, RBM25, CD74, TTLL9, NRF1, SZRD1, NDUFS6, TYW2, ZNF764, PDE4DIP, MYO1D, GRAP, ZFR2, GHITM, POGLUT1, CNOT1, EPC1,
SCYL3, RPS11, SF3B1, DMTF1, SARAF, PICALM, KMT2A, CSDE1, PUM1, MAP1LC3B, CAB39L, MRPL48, FGF21, RFX5, ZCCHC3, QTRT1, CASD1, BCL2L13, TRMT13, PRMT5, NDUFB5, USF1, ZFC3H1, TEX14, ZNF688,
KCTD5, NDUFS5, EBF1, RXRB, PTPRCAP, CCDC167, HCFC1, PCIF1, NTN5, MFSD11, RPA2, FBXL19, ACP2, S100A13, TTLL11, CALM1, TPP1

Gene set: CIITA 25753668 ChIP-Seq RAJI Human
Study: PMID:25753668
